Phenotype: excretory socket cell development variant
Species: Caenorhabditis elegans
Database: WormBase phenotype annotations
Description: Variations in the progression of an interfacial epithelial cell which links excretory duct to hypodermis, over time from an initial condition to a later condition compared to control animals.
Identifier: WBPhenotype:0000859
Parent terms: is a excretory system development variant

Genes whose perturbation gives this phenotype (2):
- let-23 (Receptor tyrosine-protein kinase let-23;receptor protein-tyrosine kinase): (allele) WBPaper00045995
- sos-1 (Son of sevenless homolog): (allele) WBPaper00045995
